Brain_Wong05_78genes
Homo sapiens, GeneSigDB

Table S2 - Genes differentiate two groups of JPA Hanash data

Tissue: Brain
Study organism: Human
Platform: affy_U133A
Source paper: PMID 15665281, TableS21

Genes (64):
- ACTA2 (actin alpha 2, smooth muscle)
- ADD3 (adducin 3)
- ADM (adrenomedullin)
- AGT (angiotensinogen)
- AKAP12 (A-kinase anchoring protein 12)
- AQP4 (aquaporin 4)
- ATP1A2 (ATPase Na+/K+ transporting subunit alpha 2)
- CCL3 (C-C motif chemokine ligand 3)
- CCL4 (C-C motif chemokine ligand 4)
- CCN1 (cellular communication network factor 1)
- CHI3L1 (chitinase 3 like 1)
- CLIC1 (CLIC family member 1)
- COL1A2 (collagen type I alpha 2 chain)
- COL3A1 (collagen type III alpha 1 chain)
- COL4A1 (collagen type IV alpha 1 chain)
- COL6A3 (collagen type VI alpha 3 chain)
- CTSC (cathepsin C)
- CXCL8 (C-X-C motif chemokine ligand 8)
- EDNRB (endothelin receptor type B)
- EGR1 (early growth response 1)
- EGR2 (early growth response 2)
- EGR3 (early growth response 3)
- F13A1 (coagulation factor XIII A chain)
- FLNA (filamin A)
- FN1 (fibronectin 1)
- GADD45A (growth arrest and DNA damage inducible alpha)
- GBE1 (1,4-alpha-glucan branching enzyme 1)
- GNG11 (G protein subunit gamma 11)
- GPNMB (glycoprotein nmb)
- IER3 (immediate early response 3)
- IGFBP2 (insulin like growth factor binding protein 2)
- IGFBP6 (insulin like growth factor binding protein 6)
- IGKC (immunoglobulin kappa constant)
- ITGB1 (integrin subunit beta 1)
- JUN (Jun proto-oncogene, AP-1 transcription factor subunit)
- JUNB (JunB proto-oncogene, AP-1 transcription factor subunit)
- KLRC3 (killer cell lectin like receptor C3)
- LAMB1 (laminin subunit beta 1)
- LAMC1 (laminin subunit gamma 1)
- LGALS1 (galectin 1)
- LMO2 (LIM domain only 2)
- LUM (lumican)
- LYZ (lysozyme)
- MBP (myelin basic protein)
- MGLL (monoglyceride lipase)
- MGP (matrix Gla protein)
- NPTX2 (neuronal pentraxin 2)
- NR4A2 (nuclear receptor subfamily 4 group A member 2)
- OLIG2 (oligodendrocyte transcription factor 2)
- OMG (oligodendrocyte myelin glycoprotein)
- PCP4 (Purkinje cell protein 4)
- PCSK1 (proprotein convertase subtilisin/kexin type 1)
- PGK1 (phosphoglycerate kinase 1)
- POSTN (periostin)
- SERPINE1 (serpin family E member 1)
- SNAP25 (synaptosome associated protein 25)
- SOD2 (superoxide dismutase 2)
- SPP1 (secreted phosphoprotein 1)
- SRPX (sushi repeat containing protein X-linked)
- TAGLN (transgelin)
- TBCC (tubulin folding cofactor C)
- TJP2 (tight junction protein 2)
- TMSB10 (thymosin beta 10)
- ZIC1 (Zic family zinc finger 1)
